microRNA set: positive regulation of immune response to tumor cell (GO:0002839)
Species: Homo sapiens
Database: miEAA, GO Annotations indirect mature

microRNAs (3):
- hsa-miR-23a-3p
- hsa-miR-26b-5p
- hsa-miR-1-3p
